Gene set: Yohimbine
Species: Homo sapiens
Database: Harmonizome dataset HMDB Metabolites of Enzymes
Description: An indole alkaloid with alpha2-adrenoceptor antagonist activity. It is produced by Corynanthe johimbe and Rauwolfia serpentina. (Chemical Entities of Biological Interest Ontology, CHEBI_10093)
Link: http://www.hmdb.ca/metabolites/HMDB15464
Set type: metabolite
Association: protein-metabolite associations by manual literature curation
Measurement: association by literature curation

Genes (12):
HTR1A CYP3A4 HTR2C CYP2D6 HTR2A ADRA2B DRD2 HTR1D DRD3 HTR1B ADRA2A ADRA2C
